microRNA set: SLC38A1
Species: Homo sapiens
Database: miEAA, NPInter mature

microRNAs (71):
hsa-miR-100-3p, hsa-miR-126-3p, hsa-miR-1265, hsa-miR-1286, hsa-miR-136-3p, hsa-miR-138-2-3p, hsa-miR-145-3p, hsa-miR-146a-3p, hsa-miR-146b-3p, hsa-miR-153-3p, hsa-miR-16-1-3p, hsa-miR-185-3p, hsa-miR-19a-3p, hsa-miR-19b-1-5p, hsa-miR-19b-2-5p, hsa-miR-20a-3p, hsa-miR-20b-3p, hsa-miR-2110, hsa-miR-218-1-3p, hsa-miR-218-2-3p, hsa-miR-2278, hsa-miR-26a-1-3p, hsa-miR-26a-2-3p, hsa-miR-296-3p, hsa-miR-3074-3p,
hsa-miR-30a-3p, hsa-miR-30b-3p, hsa-miR-30c-1-3p, hsa-miR-30d-3p, hsa-miR-30e-3p, hsa-miR-3148, hsa-miR-3163, hsa-miR-3182, hsa-miR-3192-5p, hsa-miR-320d, hsa-miR-342-3p, hsa-miR-367-3p, hsa-miR-374a-3p, hsa-miR-376a-5p, hsa-miR-424-3p, hsa-miR-4261, hsa-miR-4299, hsa-miR-4306, hsa-miR-4327, hsa-miR-4644, hsa-miR-486-3p, hsa-miR-493-3p, hsa-miR-494-3p, hsa-miR-497-3p, hsa-miR-548a-5p,
hsa-miR-548b-3p, hsa-miR-548c-3p, hsa-miR-548d-3p, hsa-miR-548h-5p, hsa-miR-548i, hsa-miR-548j-5p, hsa-miR-548p, hsa-miR-548u, hsa-miR-548w, hsa-miR-559, hsa-miR-562, hsa-miR-576-3p, hsa-miR-590-3p, hsa-miR-617, hsa-miR-629-3p, hsa-miR-6835-3p, hsa-miR-802, hsa-miR-875-3p, hsa-miR-877-3p, hsa-miR-944, hsa-miR-96-3p
